# one-carbon metabolic process (GO:0006730)

Organism: Mus musculus
Source: miEAA, GO Annotations indirect mature

microRNAs (7):
mmu-miR-1933-3p, mmu-miR-7b-5p, mmu-miR-30e-5p, mmu-miR-1199-5p, mmu-miR-706, mmu-miR-3074-2-3p, mmu-miR-1896
